Gene set: Woolly hair syndrome
Species: Homo sapiens
Database: Enrichr library Rare Diseases GeneRIF ARCHS4 Predictions
Set type: genes associated with a disease
Resource: https://www.ncbi.nlm.nih.gov/gene/about-generif

Genes (200):
AADACL3, ABCA12, AC004231.7, ACTN4, ADGRF4, AHNAK2, ALDH3B2, ALOX15B, ALOXE3, ALS2CL, ANXA8L1, ARHGEF12, ARHGEF37, ASPRV1, AWAT1, AWAT2, BNIPL, BPIFC, C1orf116, C6orf132, CALML3, CALML5, CAPNS2, CARD18, CASP14,
CAST, CCDC9B, CDH1, CDSN, CERS3, CLCA2, CLDN1, CNOT12, COL17A1, CST6, CTNND1, CWH43, DCD, DGAT2L6, DMKN, DSC1, DSC2, DSC3, DSG1, DSG3, DSG4, DUOXA1, EHD2, ELOVL3, EMP2,
ENDOU, EPAS1, ESRP1, EVPL, FKBP9, FLG, FLG2, FOXN1, GGT6, GJB2, GJB3, GJB4, GJB5, GJB6, GNG12, GPR87, GPRC5D, GRHL1, GRHL3, GSDMA, HR, IFFO2, IL37, IRF6, ITPRIPL2,
IVL, JUP, KLF5, KLK7, KPLCE, KRT1, KRT10, KRT14, KRT15, KRT16, KRT2, KRT25, KRT27, KRT31, KRT33A, KRT33B, KRT34, KRT35, KRT5, KRT6A, KRT6B, KRT71, KRT74, KRT75, KRT77,
KRT79, KRT83, KRT85, KRT86, KRTAP1-1, KRTAP1-5, KRTAP10-7, KRTAP16-1, KRTAP26-1, KRTAP3-1, KRTAP4-7, KRTAP5-1, KRTAP5-2, KRTAP9-3, KRTDAP, LAD1, LAMB2, LAMC1, LCE1B, LCE1C, LCE2B, LCE2C, LCE2D, LGALS7, LGALS7B,
LIMA1, LMO7, LORICRIN, LPIN3, LPP, LRRC15, LY6G6C, LYPD3, MAP3K6, MAST4, MYL9, MYLK, MYO1B, MYO1C, MYO1D, MYOF, NCCRP1, NECTIN1, NECTIN4, NIBAN2, NIPAL1, OSMR, PALLD, PARVA, PERP,
PGLYRP3, PKP1, PKP3, PLA2G2F, PLA2G4E, PLA2G4F, PLA2R1, PM20D1, PNLIPRP3, POF1B, PPL, PPP1R13L, PRR9, PSAPL1, PSORS1C2, PTPN14, RAB25, RARG, S100A16, S100A3, SACK1B, SACK1G, SBSN, SCEL, SDC1,
SDC4, SEC14L6, SERPINA12, SERPINB12, SERPINB13, SERPINB5, SFN, SH3PXD2A, SH3RF2, SMTN, SNX33, SPINK5, SPRR4, TACSTD2, TANC1, TCHH, TCHHL1, TINCR, TNS1, TP63, TRIM29, VSIG8, WFDC5, XG, ZNF750
